heart-hand syndrome, slovenian type
Homo sapiens, Harmonizome dataset OMIM Gene-Disease Associations

Heart-hand syndrome of Slovenian type is a rare autosomal dominant form of heart-hand syndrome (see this term), first described in members of a Slovenian family, that is characterized by adult onset, progressive cardiac conduction disease, tachyarrhythmias that can lead to sudden death, dilated cardiomyopathy and brachydactyly, with the hands less severely affected than the feet. Muscle weakness and/or myopathic electromyographic findings have been observed in some cases. (Orphanet Rare Disease Ontology, Orphanet_168796)

Link: http://www.omim.org/entry/610140
Set type: phenotype
Association: gene-phenotype associations by literature evidence for phenotype-causing gene mutations
Measurement: association by literature curation

Genes (1):
- LMNA (lamin A/C)
